vacuole (GO:0005773)
Caenorhabditis elegans, WormEnrichr library GO Cellular Component AutoRIF

Set type: genes linked to the term through PubMed papers that mention both

Genes (16):
tbc-2, vps-33.1, mrp-4, sand-1, sulp-8, rme-1, rab-5, epg-9, cup-5, cdc-42, vps-33.2, arf-1, fpn-1.1, rab-7, sulp-4, F21D5.3
